Organism: Homo sapiens
Source: Enrichr library Elsevier Pathway Collection
Set type: genes taking part in a curated pathway
Resource: http://www.transgene.ru/disease-pathways/

Genes (39):
- TNFRSF1A (TNF receptor superfamily member 1A)
- CYCS (cytochrome c, somatic)
- COL3A1 (collagen type III alpha 1 chain)
- CASP3 (caspase 3)
- BAX (BCL2 associated X, apoptosis regulator)
- MAPK8 (mitogen-activated protein kinase 8)
- PRKCB (protein kinase C beta)
- HIF1A (hypoxia inducible factor 1 subunit alpha)
- TNF (tumor necrosis factor)
- KRAS (KRas proto-oncogene, GTPase)
- TRAF2 (TNF receptor associated factor 2)
- PAX2 (paired box 2)
- VDAC1 (voltage dependent anion channel 1)
- MAP2K6 (mitogen-activated protein kinase kinase 6)
- MAPK9 (mitogen-activated protein kinase 9)
- RIPK1 (receptor interacting serine/threonine kinase 1)
- STAT3 (signal transducer and activator of transcription 3)
- AGT (angiotensinogen)
- NPHS2 (NPHS2 stomatin family member, podocin)
- NPHS1 (NPHS1 adhesion molecule, nephrin)
- PDPK1 (3-phosphoinositide dependent protein kinase 1)
- NFKBIA (NFKB inhibitor alpha)
- SLC2A1 (solute carrier family 2 member 1)
- COL4A3 (collagen type IV alpha 3 chain)
- MAP3K5 (mitogen-activated protein kinase kinase kinase 5)
- BCL2L1 (BCL2 like 1)
- LMX1B (LIM homeobox transcription factor 1 beta)
- MAP2K3 (mitogen-activated protein kinase kinase 3)
- CASP9 (caspase 9)
- TRADD (TNFRSF1A associated via death domain)
- AGER (advanced glycosylation end-product specific receptor)
- AGTR1 (angiotensin II receptor type 1)
- APAF1 (apoptotic peptidase activating factor 1)
- JAK2 (Janus kinase 2)
- MAPK14 (mitogen-activated protein kinase 14)
- PPARA (peroxisome proliferator activated receptor alpha)
- COL4A4 (collagen type IV alpha 4 chain)
- BCL2 (BCL2 apoptosis regulator)
- AKT1 (AKT serine/threonine kinase 1)

Gene list: Podocyte Dysfunction in Diabetic Nephropathy
